dystroglycan complex
Gallus gallus, Gene Ontology annotations

A protein complex that includes alpha- and beta-dystroglycan, which are alternative products of the same gene; the laminin-binding component of the dystrophin-associated glycoprotein complex, providing a link between the subsarcolemmal cytoskeleton (in muscle cells) and the extracellular matrix. Alpha-dystroglycan is an extracellular protein binding to alpha-laminin and to beta-dystroglycan; beta-dystroglycan is a transmembrane protein which binds alpha-dystroglycan and dystrophin.

Identifier: GO:0016011
Parent terms: is a plasma membrane protein complex; part of dystrophin-associated glycoprotein complex
Child terms with annotated genes: sarcoglycan complex (6)
Aspect: cellular component
Evidence codes: IBA biological aspect of ancestor

Genes annotated directly (2):
- DAG1 (dystroglycan 1): part of, IBA
- LOC101750972 (dystroglycan-like): part of, IBA

Further genes annotated to more specific terms (6):
SGCA, SGCB, SGCD, SGCE, SGCG, SGCZ
